Cell type: CD45- cells, Vaginal
Species: Macaca mulatta
Database: singleCellBase
Papers: T_ell-inducing vaccine durably prevents mucosal SHIV infection even with lower neutralizing antibody titers
Tissue: Vaginal

Markers, PMID 32393800 (5):
- KLF4 (KLF transcription factor 4)
- HES1 (hes family bHLH transcription factor 1)
- EGR1 (early growth response 1)
- CLU (clusterin)
- YBX3 (Y-box binding protein 3)

Markers, PMID 32393800 (3):
HBA, HBA1, HBB
